# CD38

Organism: Homo sapiens
Source: miEAA, NPInter mature

microRNAs (20):
- hsa-miR-1179
- hsa-miR-146a-3p
- hsa-miR-155-3p
- hsa-miR-203a-3p
- hsa-miR-3137
- hsa-miR-3140-3p
- hsa-miR-3154
- hsa-miR-3179
- hsa-miR-3202
- hsa-miR-380-3p
- hsa-miR-499a-3p
- hsa-miR-548e-3p
- hsa-miR-548x-3p
- hsa-miR-579-3p
- hsa-miR-584-5p
- hsa-miR-616-3p
- hsa-miR-624-3p
- hsa-miR-664a-3p
- hsa-miR-875-3p
- hsa-miR-96-3p
